Organism: Homo sapiens
Source: ChEA3 tissue library, pancreas
Content: genes co-expressed with the factor in samples of this tissue

Co-expressed genes (300):
PRMT3, VTA1, NCBP2, TSR1, TAF5, CCT4, AIFM1, IPO11, UTP18, CCT6A, RPA1, NEDD1, GTF2E1, TCP1, IPO7, TBCE, CCT2, C10orf88, IMMT, WDCP, MAP3K7, VPS26A, USP39, LYPLA1, ORC3,
ZNF354A, CSTF2, CPSF3, NKRF, ALKBH8, NOC3L, DENR, AASDHPPT, AL022067.1, NOLC1, MSH2, BCCIP, ZNF30, TFAM, ABCE1, SYNCRIP, ZMYM1, LRPPRC, IARS2, RPAP3, C5orf22, NPM1, WDR75, FBXO45, METAP2,
ABRAXAS2, SMNDC1, NARS2, RPF2, NDC1, INTS13, ALG6, SPDL1, HSPA4, NXT2, GSPT1, MCMBP, METTL4, UCHL5, HEATR1, DDX50, C4orf46, SLC35G1, HMGN4, DDX21, CCT5, UBE2G1, GLRX3, MRPS35, NOL11,
TTC4, ANP32E, PPAT, C9orf43, SIRAL1, CDC7, ERLIN1, EIF3EP1, ARMC1, TAF1B, EIF3I, ZNF239, GEMIN5, ZFP69, RMI1, PAK2, HSPD1, LIN9, PRDX1, TOPBP1, ZNHIT6, GLO1, GTF2H1, SLC25A1P5, DLAT,
FIGNL1, PRIM1, ERCC6L, LRRC40, RP2, VDAC1, NUDCD1, MTFR1, SERBP1, NAA50, DHX33, USP14, YWHAQ, AFG2B, RIOK1, DCAF13, NOL10, RAN, RFC4, CEP20, ZBTB9, MARS2, AIRIM, SMS, ZWILCH,
NUP88, PTGES3, AC069282.6, ZNF569, CCT8, TTC27, CEP57L1, UBA2, GMPS, CBL, ZNF146, NEMP1, CHCHD3, MCTS2, POLR2D, PNO1, DKC1, ZNF449, UBA3, TMEM81, SCML2, ZC3HC1, RUMY4, INTS7, FARSB,
OLA1, PARPBP, GLA, RAD54B, DEPDC1, PSMD11, GARS1, ILF2, FXR1, ACTR2, CBX3, BUB3, JADE3, UTP14A, CDC23, DESI2, PARP16, BUB1, MELK, HAT1, PDHX, IDE, RRN3, ACTL6A, SF3A3,
KRR1, PSMA4, C1QBP, PWP1, CENPI, EIF3J, FBXO5, DNAJC8, USP1, ZNF670, DUXAP8, POLR1E, ALG10, NHEJ1, G2E3, RASL11A, ARHGAP19, SSB, METAP1, OSTCP1, RGS20, ECD, CCT3, OAT, POLE3,
PPIH, BIRC2, BZW2, TTK, ZNF416, DCUN1D5, RECQL, FAM81A, CCZ1, DEPDC7, LRRC8C, ZW10, HENMT1, DDIAS, SUV39H2, PRIM2, INTS2, ZNF182, NFYB, NIPA2, ATP5F1B, SEPTIN10, COX10, UTP15, ECT2,
SLC35F2, TWNK, CIP2A, HUS1, POLR1B, TIPRL, ERI2, ZNF878, COX15, RUMY2, XPO1, LARP4, RP11-564D11.3, XRCC5, CENPH, SIRT1, NCEH1, RYK, PHKA1, HSPA8, GTF3C3, BFAR, CAPZA1, ATIC, USP10,
ME1, RNF182, MT1A, CUL1, SMIM13, PRAME, NUP37, LTV1, PMS1, MYBL1, RBBP4, RP11-27I1.4, ECHDC1, UQCRC2, CAP1, EIF2S1, HNRNPF, DNA2, KPNA1, MTHFD2, ZNF485, VBP1, UTP20, CHORDC1, KPNA2,
MTRR, RDX, PCOLCE2, PDCD2, RAD18, ARHGAP11A, DCAF17, PGAM1, PCYT1A, KPNA4, SET, MIOS, KNSTRN, C5orf34, GNL2, CSNK2A1, NUDT11, PRPS1, OSBPL11, C18orf54, LYAR, E2F3, RUVBL1, DCLRE1B, BUB1B

Transcription factor: ZFP69B (ZFP69 zinc finger protein B)
